Organism: Arabidopsis thaliana
Source: Gene Ontology annotations
Aspect: biological process
Further genes annotated only to more specific terms: 833
Evidence codes: IBA biological aspect of ancestor; IDA direct assay; IEA electronic annotation; IGI genetic interaction; IMP mutant phenotype; TAS traceable author statement

Genes annotated directly (14):
- ACBP1 (acyl-CoA binding protein 1): acts upstream of or within, IMP PMID:20107029; IMP PMID:23448237
- COAD (4-phosphopantetheine adenylyltransferase): acts upstream of or within, IMP PMID:18621975
- DLAH (alpha/beta-Hydrolases superfamily protein): acts upstream of or within, IMP PMID:21856645 | involved in, IEA
- DOX1 (Peroxidase superfamily protein): acts upstream of or within, TAS PMID:16307367
- GLIP2 (GDSL-motif lipase 2): involved in, IDA PMID:19146828; IEA
- OPR1 (12-oxophytodienoate reductase 1): acts upstream of or within, TAS PMID:16307367 | involved in, IEA
- PAH1 (Lipin family protein): acts upstream of or within, IGI with PAH2 PMID:19923426 | involved in, IBA
- PAH2 (phosphatidic acid phosphohydrolase 2): acts upstream of or within, IGI with PAH1 PMID:19923426 | involved in, IBA
- PKP-ALPHA (Pyruvate kinase family protein): acts upstream of or within, IGI with PKP-BETA1 PMID:19755540
- PKP-BETA1 (plastidic pyruvate kinase beta subunit 1): acts upstream of or within, IGI with PKP-ALPHA PMID:19755540
- PLA2A (phospholipase A 2A): acts upstream of or within, IDA PMID:16297072 | involved in, IEA
- PME31 (pectin methylesterase 31): acts upstream of or within, IMP PMID:40212536
- SLD1 (Fatty acid/sphingolipid desaturase): acts upstream of or within, IDA PMID:9786850 | involved in, IEA; IBA
- WRI1 (Integrase-type DNA-binding superfamily protein): acts upstream of or within, IMP PMID:19755540

Genes annotated directly: involved in, IEA (159):
SHV3, AT5G67130, AT5G24230, SDP1, AT3G07400, PLA-I{beta]2, AT5G01800, CER10, SVL2, AT3G14820, AT2G05260, SVL3, AT5G55330, AT1G58725, AT1G61850, AT1G51440, AT5G43590, AT2G16530, PLC9, SVL5, VEP1, AT5G55360, AT2G31690, AT5G24190, AT3G14360,
GDPD2, FAD5, AT2G31100, PLP8, DGL, ASAT1, OPR3, AT2G42690, FAD2, AT5G55050, GLIP1, AT3G43840, AT5G58750, AT4G38690, PLP1, AT1G20132, ADS4, PLP9, AT3G43550, GDPD4, AT1G53970, AT4G16070, AT1G34520, AT5G55320, AT3G15870,
AT1G20135, AT5G24200, AT4G00500, AT3G19310, SVL1, AT1G71250, PLA-I{gamma}1, ADS2, AT1G06100, FAD3, AT5G24180, AT1G20130, AT5G16010, AT1G56630, ADS1, APA1, EXL6, SRG3, AT5G03820, AT1G06120, AT1G02660, AT1G06250, AT3G55940, AT1G72590, AT4G10955,
AT4G04460, AT1G59406, AT1G62290, AT3G14075, PLC8, AT2G30550, AT3G62590, AT1G75880, AT4G36945, SNC4, AT1G75900, AT1G75890, AT3G61680, AT1G49740, AT5G18630, pPLAIIIbeta, AT3G49050, EXL4, AT1G34500, AT5G55370, FAD7, AT2G40116, FAH2, AT4G13550, AT1G33270,
AT5G55350, GDPD3, AT1G05790, SVL4, DAD1, AT3G48080, AT1G06360, SAG101, PLC2, AT1G13680, AT2G42450, AT1G73920, PLC1, AT1G06090, AT1G23500, AT5G18640, AT3G43570, TLL1, EDS1, AT5G24220, AT5G24210, PLC4, AT4G34930, GLIP3, AT1G73610,
PLP6, PLP5, AT1G09400, AT1G58525, SDP1-LIKE, DSEL, AT1G59030, AT3G51730, AT5G55340, AT1G75920, PLP4, AT5G55380, OPR2, GDPD5, AT5G67050, AT1G18460, PAD4, GDPD6, AT5G03810, GLIP4, DES-1-LIKE, AT1G20120, AT5G51420, AT5G37710, AT5G42930,
FAD8, CYP703A2, DET2, FAD6, FAH1, PLC5, AT5G63170, AT1G34490, AT4G34920

Genes annotated directly: involved in, IEA; IBA (9):
PSAT1, AT3G44830, SLD2, PDAT, AT4G19860, AT1G27480, LIP1, LCAT3, MPL1

Genes annotated directly: involved in, IBA (6):
AT4G25770, AT5G49950, AT1G73750, AT3G50790, TIL, AT1G34340

GO term: lipid metabolic process
The chemical reactions and pathways involving lipids, compounds soluble in an organic solvent but not, or sparingly, in an aqueous solvent. Includes fatty acids; neutral fats, other fatty-acid esters, and soaps; long-chain (fatty) alcohols and waxes; sphingoids and other long-chain bases; glycolipids, phospholipids and sphingolipids; and carotenes, polyprenols, sterols, terpenes and other isoprenoids.
Identifier: GO:0006629
Synonyms: lipid metabolism
Parent terms: is a primary metabolic process
Child terms with annotated genes: fatty acid metabolic process (281); neutral lipid metabolic process (39); phospholipid metabolic process (245); sphingolipid metabolic process (54); isoprenoid metabolic process (213); steroid metabolic process (78); lipid biosynthetic process (641); lipid catabolic process (119); lipid modification (88); glycerolipid metabolic process (207); sulfolipid metabolic process (3); fatty acid derivative metabolic process (40); liposaccharide metabolic process (63)
